negative regulation of behavior
Homo sapiens, Harmonizome dataset GO Biological Process Annotations 2015

Any process that stops, prevents, or reduces the frequency, rate or extent of behavior, the internally coordinated responses (actions or inactions) of whole living organisms (individuals or groups) to internal or external stimuli. (Gene Ontology, GO_0048521)

Link: http://amigo.geneontology.org/amigo/term/GO:0048521
Set type: biological process

Genes (40):
- MC4R (melanocortin 4 receptor)
- GREM1 (gremlin 1, DAN family BMP antagonist)
- DRD2 (dopamine receptor D2)
- NRP1 (neuropilin 1)
- RETN (resistin)
- THBS1 (thrombospondin 1)
- GHRL (ghrelin and obestatin prepropeptide)
- INS (insulin)
- CRH (corticotropin releasing hormone)
- ROBO1 (roundabout guidance receptor 1)
- WNT3 (Wnt family member 3)
- C5 (complement C5)
- SEMA5A (semaphorin 5A)
- PADI2 (peptidyl arginine deiminase 2)
- PLXNA3 (plexin A3)
- AIF1 (allograft inflammatory factor 1)
- ELANE (elastase, neutrophil expressed)
- MMP28 (matrix metallopeptidase 28)
- HRG (histidine rich glycoprotein)
- SEMA3F (semaphorin 3F)
- ROBO2 (roundabout guidance receptor 2)
- CRHR1 (corticotropin releasing hormone receptor 1)
- NPY2R (neuropeptide Y receptor Y2)
- SLIT2 (slit guidance ligand 2)
- PTPN2 (protein tyrosine phosphatase non-receptor type 2)
- CCL2 (C-C motif chemokine ligand 2)
- ADORA1 (adenosine A1 receptor)
- SEMA3A (semaphorin 3A)
- PTPRO (protein tyrosine phosphatase receptor type O)
- SLIT1 (slit guidance ligand 1)
- WNT5A (Wnt family member 5A)
- WNT3A (Wnt family member 3A)
- ANGPT2 (angiopoietin 2)
- CXCL13 (C-X-C motif chemokine ligand 13)
- NOTCH1 (notch receptor 1)
- TRH (thyrotropin releasing hormone)
- ARRDC3 (arrestin domain containing 3)
- UCN (urocortin)
- C5AR2 (complement C5a receptor 2)
- ADA (adenosine deaminase)
